protein palmitoylation
Arabidopsis thaliana, Gene Ontology annotations

The covalent attachment of a palmitoyl group to a protein.

Identifier: GO:0018345
Synonyms: protein amino acid palmitoylation
Parent terms: is a protein lipidation; is a protein acylation
Aspect: biological process
Evidence codes: IGI genetic interaction; IMP mutant phenotype; ISS sequence or structural similarity

Genes annotated directly (3):
- AGG2 (G-protein gamma subunit 2): involved in, IMP PMID:17158913
- AT2G33640 (DHHC-type zinc finger family protein): acts upstream of or within, IGI with SGD:S000002672 PMID:31369173
- GG1 (Ggamma-subunit 1): involved in, ISS
